# positive regulation of adiponectin secretion

Organism: Rattus norvegicus
Source: Gene Ontology annotations
Aspect: biological process
Evidence codes: IDA direct assay; IEA electronic annotation; ISO sequence orthology

Any process that activates or increases the frequency, rate or extent of the regulated release of adiponectin from a cell.

Genes annotated directly (3):
- Pparg (peroxisome proliferator-activated receptor gamma): acts upstream of or within, IDA (occurs in pulmonary artery) PMID:29695452
- C1qtnf3 (C1q and TNF related 3): involved in, IEA; ISO
- Hcar2 (hydroxycarboxylic acid receptor 2): involved in, IDA PMID:19141678

Identifier: GO:0070165
Synonyms: up regulation of adiponectin secretion; up-regulation of adiponectin secretion; upregulation of adiponectin secretion
Parent terms: is a positive regulation of hormone secretion; is a positive regulation of protein secretion; is a positive regulation of multicellular organismal process; is a regulation of adiponectin secretion
Regulates: positively regulates adiponectin secretion
